# autosomal dominant nonsyndromic deafness

Organism: Danio rerio
Source: Alliance of Genome Resources disease annotations
Evidence codes: IEA electronic annotation; TAS traceable author statement

A nonsyndromic deafness characterized by an autosomal dominant inheritance mode.

Associated genes (4):
- atp11a (ATPase phospholipid transporting 11A): implicated via orthology, IEA based on ATP11A (Hsa)
- espn (espin): implicated via orthology, IEA based on ESPN (Hsa)
- grhl2b (grainyhead like transcription factor 2b): implicated, TAS (tsu086Gt) PMID:21610158
- trrap (transformation/transcription domain-associated protein): implicated, TAS (zf3166) PMID:31231791; TAS PMID:31231791

Further genes annotated to more specific terms (113):
abcc1, acta1a, acta1b, acta2, actb1, actb2, actc1b, actc2, acte1, atoh1a, atoh1b, atoh1c, atp2b2, ccdc50a, ccdc50b, cd164, coch, col11a1a, col11a1b, col11a2, crym, diabloa, diablob, diaph2, diaph3,
dmxl2, dre-mir-96, elmod3, eya4, gjb3, gjb8, greb1l, grhl2a, gsdmea, gsdmeb, homer2, kitlga, kitlgb, lmx1a, map1b, mcm2, myh14, myh9a, myh9b, myo3a, myo6a, myo6b, myo7aa, myo7ab, nlrc11,
nlrc7, nlrc8, nlrc9, nlrp12l, nlrp3, nlrp3l2, osbpl2a, osbpl2b, p2rx2, pde1ca, pde1cb, pi4kb, pls1, pou4f3, ptprq, rest, ripor2, rnh1, scd, scdb, si:ch211-133h13.1, si:ch211-149a19.3, si:ch211-181d7.1, si:ch211-181d7.2, si:ch211-187g4.1,
si:ch211-196h16.5, si:ch211-207e19.2, si:ch211-226o13.1, si:ch211-76m11.3, si:ch73-24k9.2, si:ch73-286h23.3, si:dkey-11n14.1, si:dkey-121n8.5, si:dkey-121n8.7, si:dkey-165e24.1, si:dkey-230i18.2, si:dkey-23k10.2, si:dkey-250k15.7, si:dkey-26m3.3, si:dkey-71l4.3, si:dkey-71l4.4, si:dkey-7i4.1, si:dkey-82i20.1, si:dkeyp-100h4.1, si:dkeyp-15a6.2, si:dkeyp-77c4.1, six1a, six1b, slc12a2, slc12a2l,
slc17a8, slc44a4, tbc1d24, tecta, thoc1, tmc1, tmem43, tnca, tncb, trpv4, usp48, wfs1a, wfs1b

Identifier: DOID:0050564
Synonyms: autosomal dominant deafness; AUTOSOMAL DOMINANT NONSYNDROMIC HEARING IMPAIRMENT; AUTOSOMAL DOMINANT NONSYNDROMIC HEARING LOSS; AUTOSOMAL DOMINANT NON-SYNDROMIC SENSORINEURAL DEAFNESS TYPE DFNA
Parent terms: is a nonsyndromic deafness; is a autosomal dominant disease; is a sensorineural hearing loss
Child terms with annotated genes: autosomal dominant auditory neuropathy 1 (2); autosomal dominant nonsyndromic deafness 37 (2); autosomal dominant nonsyndromic deafness 80 (1); autosomal dominant nonsyndromic deafness 82 (1); autosomal dominant nonsyndromic deafness 84 (1); autosomal dominant nonsyndromic deafness 85 (1); autosomal dominant nonsyndromic deafness 87 (1); autosomal dominant nonsyndromic deafness 90 (1); autosomal dominant nonsyndromic deafness 81 (1); autosomal dominant nonsyndromic deafness 83 (1); autosomal dominant nonsyndromic deafness 86 (1); autosomal dominant nonsyndromic deafness 89 (3); autosomal dominant nonsyndromic deafness 71 (1); autosomal dominant nonsyndromic deafness 72 (1); autosomal dominant nonsyndromic deafness 73 (1); autosomal dominant nonsyndromic deafness 34 (33); autosomal dominant nonsyndromic deafness 10 (1); autosomal dominant nonsyndromic deafness 11 (2); autosomal dominant nonsyndromic deafness 12 (1); autosomal dominant nonsyndromic deafness 13 (1); autosomal dominant nonsyndromic deafness 15 (1); autosomal dominant nonsyndromic deafness 17 (2); autosomal dominant nonsyndromic deafness 20 (8); autosomal dominant nonsyndromic deafness 21 (1); autosomal dominant nonsyndromic deafness 22 (2); autosomal dominant nonsyndromic deafness 23 (2); autosomal dominant nonsyndromic deafness 25 (2); autosomal dominant nonsyndromic deafness 27 (1); autosomal dominant nonsyndromic deafness 28 (2); autosomal dominant nonsyndromic deafness 2A (1); autosomal dominant nonsyndromic deafness 2B (1); autosomal dominant nonsyndromic deafness 36 (1); autosomal dominant nonsyndromic deafness 3A (1); autosomal dominant nonsyndromic deafness 3B (1); autosomal dominant nonsyndromic deafness 40 (1); autosomal dominant nonsyndromic deafness 41 (1); autosomal dominant nonsyndromic deafness 44 (2); autosomal dominant nonsyndromic deafness 4A (2); autosomal dominant nonsyndromic deafness 5 (2); autosomal dominant nonsyndromic deafness 50 (1); autosomal dominant nonsyndromic deafness 56 (2); autosomal dominant nonsyndromic deafness 6 (2); autosomal dominant nonsyndromic deafness 64 (2); autosomal dominant nonsyndromic deafness 65 (1); autosomal dominant nonsyndromic deafness 66 (1); autosomal dominant nonsyndromic deafness 67 (2); autosomal dominant nonsyndromic deafness 68 (1); autosomal dominant nonsyndromic deafness 69 (2); autosomal dominant nonsyndromic deafness 7 (1); autosomal dominant nonsyndromic deafness 70 (1); autosomal dominant nonsyndromic deafness 9 (1); autosomal dominant nonsyndromic deafness 78 (2); autosomal dominant nonsyndromic deafness 79 (2); autosomal dominant nonsyndromic deafness 74 (2); autosomal dominant nonsyndromic deafness 75 (1); autosomal dominant nonsyndromic deafness 76 (1); autosomal dominant nonsyndromic deafness 77 (1); autosomal dominant auditory neuropathy 3 (1)
